# P-type potassium transmembrane transporter activity

Organism: Macaca mulatta
Source: Gene Ontology annotations
Aspect: molecular function
Evidence codes: IEA electronic annotation

Enables the transfer of a solute or solutes from one side of a membrane to the other according to the reaction: ATP + H2O + K+(out) = ADP + phosphate + K+(in).

Genes annotated directly: enables, IEA (6):
ATP1A3, ATP1A1, ATP4A, ATP1A2, ATP1A4, ATP12A

Further genes annotated to more specific terms (1):
ATP1B1

Identifier: GO:0008556
Synonyms: ATP-dependent potassium transmembrane transporter activity; K+-transporting ATPase activity; potassium transmembrane transporter activity, phosphorylative mechanism; potassium transporting ATPase activity; potassium-transporting ATPase activity; potassium-uptake-ATPase activity
Parent terms: is a potassium ion transmembrane transporter activity; is a P-type ion transporter activity; is a ATPase-coupled monoatomic cation transmembrane transporter activity
Child terms with annotated genes: P-type sodium:potassium-exchanging transporter activity (7); P-type potassium:proton transporter activity (2)
